microRNA set: porin activity (GO:0015288)
Species: Homo sapiens
Database: miEAA, GO Annotations indirect mature

microRNAs (69):
hsa-miR-1227-3p, hsa-miR-1245b-3p, hsa-miR-1257, hsa-miR-125a-5p, hsa-miR-125b-5p, hsa-miR-1272, hsa-miR-1273h-5p, hsa-miR-142-3p, hsa-miR-1914-3p, hsa-miR-20b-3p, hsa-miR-221-5p, hsa-miR-25-3p, hsa-miR-30b-3p, hsa-miR-30c-1-3p, hsa-miR-30c-2-3p, hsa-miR-3145-5p, hsa-miR-3184-5p, hsa-miR-32-5p, hsa-miR-331-3p, hsa-miR-34a-5p, hsa-miR-3606-5p, hsa-miR-361-3p, hsa-miR-3622a-3p, hsa-miR-3622b-3p, hsa-miR-363-3p,
hsa-miR-367-3p, hsa-miR-3679-3p, hsa-miR-3689a-3p, hsa-miR-3689b-3p, hsa-miR-3689c, hsa-miR-375-3p, hsa-miR-378j, hsa-miR-3940-5p, hsa-miR-412-3p, hsa-miR-423-5p, hsa-miR-4300, hsa-miR-4308, hsa-miR-4310, hsa-miR-4425, hsa-miR-4450, hsa-miR-4506, hsa-miR-4507, hsa-miR-4680-5p, hsa-miR-4710, hsa-miR-4790-3p, hsa-miR-5194, hsa-miR-5591-5p, hsa-miR-6073, hsa-miR-6090, hsa-miR-6726-5p,
hsa-miR-6734-5p, hsa-miR-6738-5p, hsa-miR-6754-3p, hsa-miR-6757-3p, hsa-miR-6765-3p, hsa-miR-6779-5p, hsa-miR-6780a-5p, hsa-miR-6787-3p, hsa-miR-6788-5p, hsa-miR-6827-5p, hsa-miR-6839-5p, hsa-miR-6889-3p, hsa-miR-7157-5p, hsa-miR-8073, hsa-miR-887-5p, hsa-miR-920, hsa-miR-92a-1-5p, hsa-miR-92a-3p, hsa-miR-92b-3p
